Organism: Homo sapiens
Source: Enrichr library Jensen COMPARTMENTS
Set type: proteins located in a subcellular compartment
Resource: http://compartments.jensenlab.org/

Genes (37):
AIPL1, ARMS2, ARR3, BBS4, CIB2, CROCC, DNM1, DNM3, DRAM2, ENO2, GNAT1, GNAT2, GNB1, GNB5, GNGT1, GUCA1A, GUCA1B, INHA, KIAA0586, MAK, MYO7A, NOS1, PCARE, PDC, PHLPP2,
PPEF2, RDH11, RDH12, RGS9, RHO, RP1, SAG, SHANK2, TULP1, USH1C, USH1G, USH2A

Set: Photoreceptor inner segment
